# MSaapppap

Organism: Caenorhabditis elegans
Source: Alliance of Genome Resources curated wild-type expression

Embryonic cell of pedigree MSaapppap.

Genes expressed here (3):
- elt-6 (Transcription factor elt-6): (Nematoda Life Stage, in situ reporter) PMID:11532911
- hlh-1 (Myoblast determination protein 1 homolog): (Nematoda Life Stage, immunohistochemistry) PMID:2175254
- egl-18 (Putative transcription factor egl-18): (Nematoda Life Stage, in situ reporter) PMID:11532911

Identifier: WBbt:0006498
Parent terms: is a body wall muscle cell from MS lineage; is a embryonic cell; is a VML muscle
